RPL4 (Homo sapiens): relations recorded in MSigDB transcription factor motif sets

RPL4 has its expression controlled by ATF1; ATF3; IL10; MYB; MYOD1; TCF12; TGIF1; TLX2.